Organism: Rattus norvegicus
Source: Reactome, Enrichment Map gene sets
Note: members projected from human orthologs

Genes (13):
- Fgf18 (fibroblast growth factor 18)
- Fgf17 (fibroblast growth factor 17)
- Fgf16 (fibroblast growth factor 16)
- Fgf4 (fibroblast growth factor 4)
- Fgf20 (fibroblast growth factor 20)
- Fgfr2 (fibroblast growth factor receptor 2)
- Fgf23 (fibroblast growth factor 23)
- Fgf5 (fibroblast growth factor 5)
- Fgf6 (fibroblast growth factor 6)
- Fgf9 (fibroblast growth factor 9)
- Fgf8 (fibroblast growth factor 8)
- Fgf1 (fibroblast growth factor 1)
- Fgf2 (fibroblast growth factor 2)

Pathway: FGFR2c ligand binding and activation
Identifier: R-RNO-190375.1
